GO term: positive regulation of histamine secretion by mast cell
Species: Canis lupus familiaris
Database: Gene Ontology annotations
Description: Any process that activates or increases the frequency, rate or extent of histamine secretion by mast cell.
Identifier: GO:1903595
Synonyms: up regulation of histamine secretion by mast cell; up-regulation of histamine secretion by mast cell; upregulation of histamine secretion by mast cell
Parent terms: is a positive regulation of mast cell degranulation; is a positive regulation of hormone secretion; is a positive regulation of inflammatory response; is a positive regulation of multicellular organismal process; is a regulation of histamine secretion by mast cell
Regulates: positively regulates histamine secretion by mast cell
Aspect: biological process
Evidence codes: IEA electronic annotation

Genes annotated directly (2):
- PLA2G3 (phospholipase A2 group III): involved in, IEA
- SNX4 (sorting nexin 4): involved in, IEA
